Gene list: WSS1
Organism: Saccharomyces cerevisiae
Source: YeastEnrichr library PPI Hubs BioGRID 2018
Set type: interaction partners of the named gene

Genes (79):
- RPN14 (Rpn14p)
- PAP1 (polynucleotide adenylyltransferase PAP1)
- WSS1 (metalloendopeptidase WSS1)
- TOF1 (Tof1p)
- EMI2 (putative glucokinase)
- PEP3 (tethering complex subunit PEP3)
- IMH1 (Imh1p)
- THP3 (Thp3p)
- PSY2 (Psy2p)
- FIR1 (Fir1p)
- ENV7 (putative serine/threonine protein kinase ENV7)
- SEN1 (DNA/RNA helicase SEN1)
- RAT1 (ssRNA exonuclease RAT1)
- MYO1 (myosin 1)
- SND3 (Snd3p)
- PAC2 (Pac2p)
- SLX5 (SUMO-targeted ubiquitin ligase complex subunit SLX5)
- SSO1 (syntaxin)
- EBP2 (Ebp2p)
- RRM3 (DNA helicase)
- MPT5 (Mpt5p)
- RPC34 (DNA-directed RNA polymerase III subunit C34)
- HMG1 (hydroxymethylglutaryl-CoA reductase (NADPH) HMG1)
- TPH3 (Tph3p)
- HHO1 (histone H1)
- MSN5 (karyopherin MSN5)
- DIA2 (DNA-binding SCF ubiquitin ligase subunit DIA2)
- CPR3 (peptidylprolyl isomerase CPR3)
- UBE2I
- SEC72 (Sec63 complex subunit SEC72)
- PRE1 (proteasome core particle subunit beta 4)
- TOP1 (DNA topoisomerase 1)
- SMC3 (cohesin subunit SMC3)
- RTA1 (Rta1p)
- TRM3 (tRNA (guanosine(18)-2'-O)-methyltransferase)
- PFU1 (Pfu1p)
- ERD1 (Erd1p)
- PPM2 (tRNA methyltransferase PPM2)
- RAD23 (Rad23p)
- SCL1 (proteasome core particle subunit alpha 1)
- PRR1 (serine/threonine protein kinase PRR1)
- RET1 (DNA-directed RNA polymerase III core subunit RET1)
- KAR9 (Kar9p)
- TRA1 (histone acetyltransferase TRA1)
- RPL17A (60S ribosomal protein uL22 RPL17A)
- RAD2 (ssDNA endodeoxyribonuclease RAD2)
- HEM13 (coproporphyrinogen oxidase)
- SNO1 (putative pyridoxal 5'-phosphate synthase)
- CSF1 (Csf1p)
- RSC4 (Rsc4p)
- BIK1 (Bik1p)
- SMT3 (SUMO family protein SMT3)
- RPT1 (proteasome regulatory particle base subunit RPT1)
- DOA1 (Doa1p)
- ARP3 (actin-related protein 3)
- NVJ2 (Nvj2p)
- DCC1 (Dcc1p)
- POL32 (DNA polymerase delta subunit POL32)
- URE2 (glutathione peroxidase)
- RSA4 (Rsa4p)
- DGR2 (Dgr2p)
- SLX8 (SUMO-targeted ubiquitin ligase complex subunit SLX8)
- UBI4 (ubiquitin)
- CDC48 (AAA family ATPase CDC48)
- USO1 (Uso1p)
- RAD10 (DNA repair protein RAD10)
- YCR043C (uncharacterized protein)
- CHL4 (Chl4p)
- PXL1 (Pxl1p)
- CCR4 (CCR4-NOT core exoribonuclease subunit CCR4)
- BIM1 (microtubule-binding protein BIM1)
- UBP6 (ubiquitin-specific protease UBP6)
- CLB1 (B-type cyclin CLB1)
- LIN1 (U5 snRNP complex subunit LIN1)
- PRP45 (mRNA splicing protein PRP45)
- MSH6 (mismatch repair ATPase MSH6)
- PAC1 (Pac1p)
- HEK2 (Hek2p)
- SCC2 (cohesin-loading factor complex subunit SCC2)
